mcf-7
Homo sapiens, Harmonizome dataset Phosphosite Textmining Biological Term Annotations

Human breast adenocarcinoma, established from the pleural effusion of a 69-year-old caucasian woman with metastatic mammary carcinoma (after radio- and hormone therapy) in 1970; cells were described of being positive for cytoplasmic estrogen receptors and having the capability to form domes. (Experimental Factor Ontology, EFO_0001203)

Set type: biological term
Association: protein-biological term associations by occurrence of biological term in abstracts of publications describing phosphosite on protein
Measurement: association by text-mining

Genes (102):
LCK, SDC4, PPP1R1B, H3C1, ERBB2, ESR1, POLR2A, RPS6KB1, LCP1, CREB1, ESRRA, MAPK14, RB1, UBE2I, MAPK9, MAPK1, H3-3A, PRKCA, VCP, PRKCI, RPS6, RAD17, PGR, YBX1, CTTN,
STAT5B, TP53, RAF1, GSK3B, ARID4A, ATF2, SRC, ATM, CHEK2, EIF4EBP1, IRS1, TGM2, PCBP1, CHEK1, ELK1, SP1, NCOA2, PXN, PRL, EIF2S1, KRT8, STK24, HMGN1, AKT1, PRKCQ,
BCAR1, MAPKAPK2, SMPD1, PTK2B, PTK2, RACK1, TBX2, MAPK8, PLD2, PRKCZ, BIRC5, CDC25A, STAT1, PRKCD, PTPN11, UIMC1, CDC25C, IQGAP1, IGF1R, JUN, MTOR, ETS2, PDPK1, CCND1, EIF4B,
CEACAM1, ESR2, PGRMC1, BCL2, FOXO3, PRKCB, PA2G4, CAV1, CDK1, EGFR, BRCA1, CHKA, SHC1, NCOA3, MAPK3, AHR, STAT3, NDRG1, PGAM1, RGS16, ARHGAP5, ILK, GTF2I, TFRC, SERPINA1,
MAP3K5, SGK1
